# RNA transport

Organism: Gallus gallus
Source: Gene Ontology annotations
Aspect: biological process
Evidence codes: IBA biological aspect of ancestor; IEA electronic annotation; ISS sequence or structural similarity

The directed movement of RNA, ribonucleic acids, into, out of or within a cell, or between cells, by means of some agent such as a transporter or pore.

Genes annotated directly (3):
- SIDT1 (SID1 transmembrane family member 1): involved in, IBA
- SIDT2 (SID1 transmembrane family member 2): involved in, IBA; IEA
- YBX1 (Y-box binding protein 1): involved in, IEA; ISS

Further genes annotated to more specific terms (62):
ALYREF ARC DDX19 DDX25 ENY2 FMR1 FXR1 FYTTD1 FYTTD1L GLE1 IWS1 LOC121112994 LOC422214 LOC422901 MCM3AP NCBP1 NCBP3 NLRP1L NUP107 NUP133 NUP153 NUP155 NUP160 NUP188 NUP214
NUP35 NUP62CL NUP85 NUP88 NUP93 NUP98 NUTF2 NXF1 NXT2 PCID2 PHAX PNPT1 POM121C QKI RAE1 RAN RBM15B RBM33 SARNP SHFM1 SLBP SNUPN SRSF3 SSB SURF6
THOC2 THOC3 THOC5 THOC7 TOMM20 TPR TST XPO1 XPO5 XPOT YTHDC1 ZC3H11A

Identifier: GO:0050658
Parent terms: is a nucleic acid transport; is a establishment of RNA localization
Child terms with annotated genes: RNA import into nucleus (3); RNA export from nucleus (51); RNA import into mitochondrion (3); mRNA transport (46); rRNA transport (2); snRNA transport (4); tRNA transport (4); miRNA transport (1)
